Gene set: AMILORIDE
Species: Homo sapiens
Database: Harmonizome dataset DGIdb Drug Targets 2026
Description: A monocarboxylic acid amide that is N-carbamimidoylpyrazine-2-carboxamide substituted by amino groups at positions 3 and 5 and a chloro group at position 6. (Chemical Entities of Biological Interest Ontology, CHEBI_2639)
Link: https://dgidb.org/results?searchType=drug&searchTerms=AMILORIDE
Set type: drug
Association: protein-drug associations by data aggregation and curation
Measurement: association by data aggregation

Genes (16):
SLC9A5 SCNN1A SCNN1D SCNN1B NEDD4L SCNN1G ASIC2 TRPC7 TRPV2 KCNJ5 ASIC1 PKD2L1 ASIC3 GABRA6 HSD17B10 EHMT2
